# polycystic kidney disease 5

Organism: Xenopus tropicalis
Source: Alliance of Genome Resources disease annotations
Evidence codes: IEA electronic annotation

A autosomal recessive polycystic kidney disease that has material basis in autosomal dominant inheritance of homozygous mutation in the DZIP1L gene on chromosome 3q22.

Associated genes (1):
- dzip1l (DAZ interacting zinc finger protein 1-like): implicated via orthology, IEA based on DZIP1L (Hsa)

Identifier: DOID:0080273
Synonyms: DZIP1L-RELATED CONDITION; PKD5
Parent terms: is a autosomal recessive polycystic kidney disease
